multiple sclerosis
Caenorhabditis elegans, Alliance of Genome Resources disease annotations

A demyelinating disease that involves damage to the fatty myelin sheaths around the axons of the brain and spinal cord resulting in demyelination and scarring.

Identifier: DOID:2377
Synonyms: acute fulminating multiple sclerosis; disseminated sclerosis; generalized multiple sclerosis; insular sclerosis; MS; MS (Multiple Sclerosis)
Parent terms: is a Demyelinating Autoimmune Diseases, CNS
Child terms with annotated genes: primary progressive multiple sclerosis (10); relapsing-remitting multiple sclerosis (30)
Evidence codes: IEA electronic annotation

Associated genes (79):
- ace-1 (Acetylcholinesterase 1): marker via orthology, IEA based on ACHE (Hsa)
- ace-3 (Carboxylic ester hydrolase): marker via orthology, IEA based on ACHE (Hsa)
- ace-4 (Carboxylic ester hydrolase): marker via orthology, IEA based on ACHE (Hsa)
- anmt-1 (Nicotinamide N-methyltransferase): implicated via orthology, IEA based on PNMT (Hsa)
- anmt-2 (Nicotinamide N-methyltransferase): implicated via orthology, IEA based on PNMT (Hsa)
- cav-1 (Caveolin;Caveolin-1): implicated via orthology, IEA based on CAV1 (Hsa)
- cav-2 (Caveolin-2): implicated via orthology, IEA based on CAV1 (Hsa)
- ced-9 (Apoptosis regulator ced-9): marker via orthology, IEA based on BCL2L2 (Hsa)
- cest-2.3 (Carboxylesterase type B domain-containing protein): marker via orthology, IEA based on ACHE (Hsa)
- clr-1 (Receptor-type tyrosine-protein phosphatase;protein-tyrosine-phosphatase): implicated via orthology, IEA based on PTPRC (Hsa)
- cpi-1 (Cystatin cpi-1): marker via orthology, IEA based on CST3 (Hsa)
- cpi-2 (Cystatin cpi-2): marker via orthology, IEA based on CST3 (Hsa)
- cpr-1 (Gut-specific cysteine proteinase): marker via orthology, IEA based on CTSB (Hsa)
- cpr-2 (Peptidase C1A papain C-terminal domain-containing protein): marker via orthology, IEA based on CTSB (Hsa)
- cpr-3 (Cathepsin B-like cysteine proteinase 3): marker via orthology, IEA based on CTSB (Hsa)
- cpr-4 (Cathepsin B-like cysteine proteinase 4): marker via orthology, IEA based on CTSB (Hsa)
- cpr-5 (Cathepsin B-like cysteine proteinase 5): marker via orthology, IEA based on CTSB (Hsa)
- cpr-6 (Cathepsin B-like cysteine proteinase 6): marker via orthology, IEA based on CTSB (Hsa)
- cpr-8 (Peptidase C1A papain C-terminal domain-containing protein): marker via orthology, IEA based on CTSB (Hsa)
- cpr-9 (Peptidase C1A papain C-terminal domain-containing protein): marker via orthology, IEA based on CTSB (Hsa)
- daf-12 (Nuclear hormone receptor HR3;Nuclear hormone receptor family member daf-12): implicated via orthology, IEA based on VDR (Hsa)
- drag-1 (Repulsive guidance molecule B homolog drag-1): implicated via orthology, IEA based on RGMA (Hsa)
- F32H5.1 (Peptidase C1A papain C-terminal domain-containing protein): marker via orthology, IEA based on CTSB (Hsa)
- F35A5.1 (Titin-like): marker via orthology, IEA based on NEFH (Hsa)
- F56A4.3 (GST N-terminal domain-containing protein): implicated via orthology, IEA based on GSTP1 (Hsa)
- F56A4.4 (GST N-terminal domain-containing protein): implicated via orthology, IEA based on GSTP1 (Hsa)
- gas-1 (putative NADH dehydrogenase): implicated via orthology, IEA based on NDUFS2 (Hsa)
- gop-1 (Protein CLEC16A homolog): implicated via orthology, IEA based on CLEC16A (Hsa)
- gst-1 (Glutathione S-transferase P): implicated via orthology, IEA based on GSTP1 (Hsa)
- gst-10 (Glutathione S-transferase P 10;glutathione transferase): implicated via orthology, IEA based on GSTM1 (Hsa); IEA based on GSTM1 (Hsa), GSTM3 (Hsa), GSTP1 (Hsa)
- gst-23 (Glutathione S-transferase): implicated via orthology, IEA based on GSTM1 (Hsa); IEA based on GSTM1 (Hsa), GSTP1 (Hsa)
- gst-25 (Glutathione S-transferase): implicated via orthology, IEA based on GSTP1 (Hsa)
- gst-41 (glutathione transferase): implicated via orthology, IEA based on GSTP1 (Hsa)
- haf-7 (HAlF transporter (PGP related)): implicated via orthology, IEA based on TAP2 (Hsa)
- haf-8 (HAlF transporter (PGP related)): implicated via orthology, IEA based on TAP2 (Hsa)
- hda-1 (Histone deacetylase 1): marker via orthology, IEA based on HDAC1 (Hsa)
- hda-3 (Histone deacetylase): marker via orthology, IEA based on HDAC1 (Hsa)
- hsp-1 (Heat shock protein hsp-1): marker via orthology, IEA based on HSPA8 (Hsa)
- hsp-90 (Heat shock protein 90): implicated via orthology, IEA based on HSP90AB1 (Hsa)
- K03B8.6 (uncharacterized protein): implicated via orthology, IEA based on MMP9 (Hsa) | marker via orthology, IEA based on MMP9 (Hsa)
- K08B4.7 (Cystatin): marker via orthology, IEA based on CST3 (Hsa)
- lgc-36 (Ligand-Gated ion Channel): implicated via orthology, IEA based on GABRA3 (Hsa)
- lgc-37 (Ligand-Gated ion Channel): implicated via orthology, IEA based on GABRA3 (Hsa)
- lin-12 (lin-12/Notch intracellular domain): implicated via orthology, IEA based on NOTCH4 (Hsa)
- lrch-1 (Calponin-homology (CH) domain-containing protein): implicated via orthology, IEA based on Lrch1 (Mmu)
- mgl-3 (G-protein coupled receptors family 3 profile domain-containing protein): marker via orthology, IEA based on GRM8 (Hsa)
- nduf-2.2 (Complex I-49kD): implicated via orthology, IEA based on NDUFS2 (Hsa)
- nhr-48 (Nuclear hormone receptor family member nhr-48;Nuclear receptor domain-containing protein): implicated via orthology, IEA based on VDR (Hsa)
- nmgp-1 (Neuronal Membrane GlycoProtein): implicated via orthology, IEA based on PLP1 (Hsa)
- nonu-1 (Smr domain-containing protein): implicated via orthology, IEA based on CNP (Hsa)
- paf-1 (1-alkyl-2-acetylglycerophosphocholine esterase): marker via orthology, IEA based on PLA2G7 (Hsa)
- paf-2 (Platelet-activating factor acetylhydrolase homolog 2): marker via orthology, IEA based on PLA2G7 (Hsa)
- pbs-1 (Proteasome subunit beta): implicated via orthology, IEA based on PSMB9 (Hsa)
- pdr-1 (E3 ubiquitin-protein ligase parkin;RBR-type E3 ubiquitin transferase;Ubiquitin-like domain-containing protein): marker via orthology, IEA based on PRKN (Hsa)
- pgrn-1 (Granulins domain-containing protein): marker via orthology, IEA based on GRN (Hsa)
- phac-1 (Phosphatase and actin regulator 2): implicated via orthology, IEA based on PHACTR2 (Hsa)
- polg-1 (DNA-directed DNA polymerase): implicated via orthology, IEA based on POLG (Hsa)
- ptpn-22 (Protein-tyrosine-phosphatase): implicated via orthology, IEA based on PTPN22 (Hsa)
- rho-1 (Ras-like GTP-binding protein rhoA): marker via orthology, IEA based on RHOA (Hsa)
- smf-1 (NRAMP-like transporter smf-1): implicated via orthology, IEA based on SLC11A1 (Hsa)
- smf-2 (NRAMP-like transporter smf-2): implicated via orthology, IEA based on SLC11A1 (Hsa)
- smf-3 (NRAMP-like transporter smf-3): implicated via orthology, IEA based on SLC11A1 (Hsa)
- sox-2 (HMG box domain-containing protein;Transcription factor sox-2): marker via orthology, IEA based on SOX2 (Hsa)
- srp-2 (Serpin domain-containing protein): marker via orthology, IEA based on AGT (Hsa)
- srp-6 (Serpin domain-containing protein): marker via orthology, IEA based on AGT (Hsa)
- srp-7 (Serpin domain-containing protein): marker via orthology, IEA based on AGT (Hsa)
- srp-8 (Serpin domain-containing protein): marker via orthology, IEA based on AGT (Hsa)
- tra-1 (Sex-determining transformer protein 1): marker via orthology, IEA based on GLI1 (Hsa)
- unc-104 (Kinesin-like protein unc-104): implicated via orthology, IEA based on KIF1B (Hsa)
- unc-116 (Kinesin heavy chain): implicated via orthology, IEA based on KIF5A (Hsa)
- unc-2 (Voltage-dependent calcium channel type A subunit alpha-1): marker via orthology, IEA based on CACNA1B (Hsa)
- W07B8.4 (Peptidase C1A papain C-terminal domain-containing protein): marker via orthology, IEA based on CTSB (Hsa)
- wrt-1 (Warthog protein 1 N-product): marker via orthology, IEA based on SHH (Hsa)
- wrt-4 (Warthog protein 4 N-product): marker via orthology, IEA based on SHH (Hsa)
- wrt-6 (Warthog protein 6 N-product): marker via orthology, IEA based on SHH (Hsa)
- wrt-7 (Warthog protein 1): marker via orthology, IEA based on SHH (Hsa)
- wrt-8 (Warthog protein 8 N-product): marker via orthology, IEA based on SHH (Hsa)
- Y45G12C.3 (GST N-terminal domain-containing protein): implicated via orthology, IEA based on GSTP1 (Hsa)
- zmp-5 (Peptidase metallopeptidase domain-containing protein): implicated via orthology, IEA based on MMP12 (Hsa)

Further genes annotated to more specific terms (24):
scav-3, C48E7.6, zmp-3, cht-1, klc-2, scav-1, ace-2, scav-5, chil-18, cri-2, chil-17, scav-6, chil-23, adt-1, chil-24, chil-11, scav-2, chil-13, chil-2, chil-8, C32B5.7, scav-4, chil-15, klc-1
